negative regulation of viral translation
Homo sapiens, Gene Ontology annotations

Any process that stops, prevents or reduces the frequency, rate or extent of viral translation.

Identifier: GO:1904972
Synonyms: down regulation of viral protein anabolism; down regulation of viral protein biosynthesis; down regulation of viral protein biosynthetic process; down regulation of viral protein formation; down regulation of viral protein synthesis; down regulation of viral translation
Parent terms: is a negative regulation of viral process; is a regulation of viral translation
Regulates: negatively regulates viral translation
Aspect: biological process
Evidence codes: IDA direct assay

Genes annotated directly (1):
- IFIT1 (interferon induced protein with tetratricopeptide repeats 1): involved in, IDA PMID:27240734; IDA PMID:28251928

Shown not to apply (1):
- IFIT1B (interferon induced protein with tetratricopeptide repeats 1B): involved in, IDA PMID:27240734
